Organism: Danio rerio
Source: Alliance of Genome Resources disease annotations
Evidence codes: IEA electronic annotation

Associated genes (1):
- kmt5b (lysine methyltransferase 5B): implicated via orthology, IEA based on KMT5B (Hsa)

Disease: autosomal dominant intellectual developmental disorder 51
An autosomal dominant intellectual developmental disorder that has material basis in heterozygous mutation in the KMT5B gene on chromosome 11q13.
Identifier: DOID:0080232
Synonyms: autosomal dominant mental retardation 51; INTELLECTUAL DISABILITY, AUTOSOMAL DOMINANT 51; KMT5B-RELATED CONDITION; KMT5B-RELATED DISORDERS; MRD51
Parent terms: is a autosomal dominant intellectual developmental disorder
